Structure: midbrain neural plate
Species: Danio rerio
Database: Alliance of Genome Resources curated wild-type expression
Description: Portion of  neural plate that gives rise to the midbrain neural keel.
Identifier: ZFA:0007019
Parent terms: is a anatomical entity; is a portion of tissue; part of anterior neural plate
Aspect: zebrafish anatomy

Genes expressed here (11):
- otx1 (orthodenticle homeobox 1): (Gastrula:90%-epiboly, RNA in situ) PMID:8619954
- foxd5 (forkhead box D5): (Gastrula:Bud, RNA in situ) PMID:9683740
- zic3 (zic family member 3 heterotaxy 1 (odd-paired homolog, Drosophila)): (Gastrula:90%-epiboly, RNA in situ) PMID:11748837
- cyp26a1 (cytochrome P450 family 26 subfamily A member 1): (Gastrula:Bud, RNA in situ) PMID:23937294
- zic1 (zic family member 1 (odd-paired homolog, Drosophila)): (Gastrula:90%-epiboly, RNA in situ) PMID:11748837
- otx2b (orthodenticle homeobox 2b): (Gastrula:Bud, RNA in situ) PMID:19152797; (Gastrula:Bud, RNA in situ) PMID:24998929; 3 more
- tcf7l2 (transcription factor 7 like 2): (Gastrula:Bud, RNA in situ) PMID:31829936
- dbx1a (developing brain homeobox 1a): (Gastrula:90%-epiboly, RNA in situ) PMID:7907015
- pax2a (paired box 2a): (Gastrula:90%-epiboly, RNA in situ) PMID:1811936; (Gastrula:90%-epiboly, RNA in situ) PMID:9609821; 5 more
- zic2a (zic family member 2 (odd-paired homolog, Drosophila), a): (Gastrula:90%-epiboly, RNA in situ) PMID:11748837
- ebf2 (EBF transcription factor 2): (Gastrula:Bud, RNA in situ) PMID:9784615
